Organism: Gallus gallus
Source: Gene Ontology annotations
Aspect: biological process
Evidence codes: IEA electronic annotation

Genes annotated directly (3):
- BMPR2 (bone morphogenetic protein receptor type 2): involved in, IEA
- TBX20 (T-box 20): involved in, IEA
- RBPJ (recombination signal binding protein for immunoglobulin kappa J region): involved in, IEA

Further genes annotated to more specific terms (17):
- ADAMTS19 (ADAM metallopeptidase with thrombospondin type 1 motif, 19)
- ADAMTS5 (ADAM metallopeptidase with thrombospondin type 1 motif 5)
- BMP4 (bone morphogenetic protein 4)
- DLL4 (delta like canonical Notch ligand 4)
- ELN (elastin)
- GATA3 (GATA binding protein 3)
- GATA4 (GATA binding protein 4)
- GATA5 (GATA binding protein 5)
- NOS3 (nitric oxide synthase 3)
- NOTCH1 (notch 1)
- RB1 (RB transcriptional corepressor 1)
- SLIT2 (slit guidance ligand 2)
- SLIT3 (slit guidance ligand 3)
- SMAD6 (SMAD family member 6)
- SOX9 (SRY-box 9)
- TIE1 (tyrosine kinase with immunoglobulin like and EGF like domains 1)
- TWIST1 (twist family bHLH transcription factor 1)

GO term: aortic valve development
The progression of the aortic valve over time, from its formation to the mature structure.
Identifier: GO:0003176
Parent terms: is a semi-lunar valve development
Child terms with annotated genes: aortic valve morphogenesis (18)
